Gene list: heme binding
Species: Homo sapiens
Database: Harmonizome dataset GO Molecular Function Annotations 2023
Description: Interacting selectively and non-covalently with heme, any compound of iron complexed in a porphyrin (tetrapyrrole) ring. (Gene Ontology, GO_0020037)
Link: http://amigo.geneontology.org/amigo/term/GO:0020037
Set type: molecular function
Association: gene-molecular function associations from curated gene annotations
Measurement: association by literature curation

Genes (88):
ABCB6 AMBP BACH1 CAT CBS COX15 CYB561D2 CYB5A CYB5B CYB5R4 CYBB CYCS CYGB CYP11A1 CYP11B1 CYP11B2 CYP17A1 CYP19A1 CYP1A2 CYP1B1 CYP21A2 CYP24A1 CYP26A1 CYP26B1 CYP27A1
CYP2A13 CYP2A6 CYP2A7 CYP2B6 CYP2C18 CYP2C19 CYP2C8 CYP2C9 CYP2D7 CYP2E1 CYP2F1 CYP2J2 CYP2R1 CYP2S1 CYP2U1 CYP2W1 CYP46A1 CYP51A1 DGCR8 EIF2AK2 FLVCR1 FLVCR2 GUCY1B1 HBA1 HBB
HBD HBE1 HBG1 HBG2 HBM HBQ1 HBZ HCCS HEBP2 HMOX1 HMOX2 JAK2 NFE2L2 NOS1 NOS2 NOS3 NOX4 NOX5 NR1D1 NRG1 PGRMC1 PGRMC2 PTGES2 PTGIS PTGS2
PXDN PXDNL RSAD1 SDHC SDHD SLC48A1 SRC STC2 STEAP4 SUOX TBXAS1 TDO2 THAP4
